# SIX4 (SIX homeobox 4)

Organism: Homo sapiens
Source: ChEA3 tissue library, heart
Content: genes co-expressed with the factor in samples of this tissue

Co-expressed genes (300):
CASTOR3P, STAG3, DENND2C, SIX1, PRKCQ, ADCY2, FHL3, PAX3, CALML6, SLC8A3, AGMAT, PAX7, NEURL1, DDIT4L, TMEM52, BIN1, CACNB1, MYH8, ARPP21, PADI2, CNKSR1, ADARB2, PLCD4, NOS1, UNC13C,
LRRC3B, TBX15, SCN4A, SMTNL1, RYR1, USP6, CIMIP2B, PPP1R27, ATP2B2, RP11-390M11.1, MYL11, STAC3, CLCN1, MYBPC2, TNNC2, ATP2A1, MYH3, TMOD4, CACNA1S, CACNG1, MYH2, ITIH6, MYH1, MYLK2, TNNI2,
AMPD1, MYL1, IGFN1, PPDPFL, MYF6, AGBL1, NEB, ALX4, MYBPC1, CHRNA10, LBX1, PRKAG3, KCNA7, ARX, LRRC30, PFKFB1, MYH15, C14orf39, UCP3, CECR2, MAP2K6, SLC36A2, ART1, CHRND, MYOZ1,
KRT18P62, DUSP29, TP63, PALS2, SH2D1B, ACTN3, RP11-259P15.4, KLHL40, MYOZ3, ZIC4, BOLL, SLC38A4, MSTN, CA3, PHKA1P1, TNKS2, RP5-966M1.6, MFSD1P1, SALL4P7, TMEM233, KIAA0408, PKNOX2, CHAF1B, SLAMF6P1, RFX7,
MEGF10, NLN, SETBP1, RHOBTB1, FBP2, RP11-730A19.5, ZNF423, TNNT3, PSTPIP2, PYGO1, TCF20, PFKFB3, ZBTB24, DIRAS2, ZFYVE9, CDH20, CHAD, RP11-46I8.4, GPT2, RP11-345K20.2, SF3A3, BEST3, ANKRD23, ZNF669, RYR3,
ZSCAN29, FGF6, ASB5, ANKRD39, GREM2, PRDM10, AF121897.4, HNRNPA1P66, CLTCL1, DEPDC4, HLCS, SNRPGP4, TIGD4, CASTOR2, SIMC1, PPAT, NUP205, ZGRF1, TNNT1, ZRANB3, JPH1, ESCO1, DLG5, ATP1B4, CNNM3,
ZSCAN21, CLCN5, PHF20, FBXO10, PYGM, CHEK1, YIPF7, CCDC77, RPGRIP1L, SLC35B4, SRP72P2, LRP1B, MEIOC, FXR1, PRKCI, VCAN, PA2G4P3, DDX31, AHCYL2, WDR43, RRP1B, MEX3C, TRIM72, SLN, TPM3,
MN1, PTPN14, CHD1L, ZNF391, ZFHX4, TNKS, NUP210L, HAP1, CPSF3, GPD2, WDHD1, MREG, GNAL, SLC37A3, CDHR4, DEPTOR, CXCR6, CELSR3, DDX55, MYOD1, VGLL2, EML4, SAMD15, CCDC138, MSH6,
RAB3B, CKAP5, ZNF473, RPS2P46, FANCD2, HDAC4, NUP50, ZNF616, BAG4, IPO5, ACVR2B, RFWD3, RP11-18B3.3, ANAPC1, GSTCD, KDM1A, CHD8, CCR9, RP11-5N19.3, TMEM169, ZNF286A, HSPA8P6, POLR2D, ARHGAP32, CHRNB1,
CCDC150, BAZ1B, HTT, RPL18AP3, AC096949.1, GBX1, WDCP, ZNF516, PDCD11, GSTZ1, SUV39H2, CAD, MASTL, WDR19, FMNL2, RNFT2, IARS1, SGPL1, PRKDC, CASK, NKAIN1, CEP72, DNA2, CHD2, SPATA31G1,
ZDBF2, WNK3, SH2B2, NPM1, DEPDC1B, WAPL, NDC1, ACACA, XRCC5, ZNF195, FLVCR1, FANCB, BRIP1, ZSCAN12, ZBED4, BNIP3P17, TSR1, REST, ZNF124, TAF4B, PTPN13, TLK2, TAF1B, OTUB2, RBM22P1,
JAKMIP2, ZSCAN25, MAP3K9, ADGRV1, CRACD, SKIL, KDM2B, FAM181A, USP9X, SMAD9, MAPK12, OSBP, MYOG, LGR5, HELLS, XRN2, PELI2, ZNF281, MYOT, NUP155, FBXO5, PRR14L, ZKSCAN5, EXOSC2, CRKL
